# ovulation cycle

Organism: Mus musculus
Source: Gene Ontology annotations
Aspect: biological process
Evidence codes: IEA electronic annotation; IGI genetic interaction; IMP mutant phenotype; ISO sequence orthology

The type of sexual cycle seen in females, often with physiologic changes in the endometrium that recur at regular intervals during the reproductive years.

Genes annotated directly (6):
- Chrna7 (cholinergic receptor, nicotinic, alpha polypeptide 7): acts upstream of or within, IMP PMID:1400473
- Bmpr1b (bone morphogenetic protein receptor, type 1B): involved in, IMP PMID:11416163
- Tyro3 (TYRO3 protein tyrosine kinase 3): acts upstream of or within, IGI with Axl PMID:18787040
- Egfr (epidermal growth factor receptor): involved in, ISO
- Axl (AXL receptor tyrosine kinase): acts upstream of or within, IGI with Tyro3 PMID:18787040
- Nhlh2 (nescient helix loop helix 2): acts upstream of or within, IMP PMID:15465527

Genes annotated directly: involved in, IEA (4):
- Gabrb1 (gamma-aminobutyric acid type A receptor subunit beta 1)
- Gdf10 (growth differentiation factor 10)
- Gnrh1 (gonadotropin releasing hormone 1)
- Serpinf1 (serine (or cysteine) peptidase inhibitor, clade F, member 1)

Further genes annotated to more specific terms (71):
- Adamts1 (ADAM metallopeptidase with thrombospondin type 1 motif 1)
- Adnp (activity-dependent neuroprotective protein)
- Adrm1 (adhesion regulating molecule 1 26S proteasome ubiquitin receptor)
- Afp (alpha fetoprotein)
- Agt (angiotensinogen)
- Amh (anti-Mullerian hormone)
- Arrb1 (arrestin, beta 1)
- Arrb2 (arrestin, beta 2)
- Ca2 (carbonic anhydrase 2)
- Casp2 (caspase 2)
- Casp3 (caspase 3)
- Cckbr (cholecystokinin B receptor)
- Edn2 (endothelin 2)
- Egr1 (early growth response 1)
- Erbb2 (erb-b2 receptor tyrosine kinase 2)
- Ereg (epiregulin)
- Esr1 (estrogen receptor 1 (alpha))
- Esr2 (estrogen receptor 2 (beta))
- Fancb (Fanconi anemia, complementation group B)
- Foxo3 (forkhead box O3)
- Fshb (follicle stimulating hormone beta)
- Fshr (follicle stimulating hormone receptor)
- Fzd4 (frizzled class receptor 4)
- Gas2 (growth arrest specific 2)
- Gpr149 (G protein-coupled receptor 149)
- Grk2 (G protein-coupled receptor kinase 2)
- Has1 (hyaluronan synthase 1)
- Has2 (hyaluronan synthase 2)
- Hspa8 (heat shock protein family A (Hsp70) member 8)
- Igf1r (insulin-like growth factor I receptor)
- Inhba (inhibin beta-A)
- Kiss1 (KiSS-1 metastasis-suppressor)
- Lep (leptin)
- Lhcgr (luteinizing hormone/choriogonadotropin receptor)
- Mdk (midkine)
- Mmp19 (matrix metallopeptidase 19)
- Mmp2 (matrix metallopeptidase 2)
- Mstn (myostatin)
- Myh9 (myosin, heavy polypeptide 9, non-muscle)
- Ncoa1 (nuclear receptor coactivator 1)
- Nos3 (nitric oxide synthase 3, endothelial cell)
- Notch1 (notch 1)
- Nppc (natriuretic peptide type C)
- Npr2 (natriuretic peptide receptor 2)
- Npy5r (neuropeptide Y receptor Y5)
- Nr5a1 (nuclear receptor subfamily 5, group A, member 1)
- Nr5a2 (nuclear receptor subfamily 5, group A, member 2)
- Nrip1 (nuclear receptor interacting protein 1)
- Oas1d (2'-5' oligoadenylate synthetase 1D)
- Oprk1 (opioid receptor, kappa 1)
- Pcna (proliferating cell nuclear antigen)
- Pde4d (phosphodiesterase 4D, cAMP specific)
- Pdgfra (platelet derived growth factor receptor, alpha polypeptide)
- Pgr (progesterone receptor)
- Pla2g4a (phospholipase A2, group IVA (cytosolic, calcium-dependent))
- Plekha1 (pleckstrin homology domain containing A1)
- Ptn (pleiotrophin)
- Ptprn (protein tyrosine phosphatase receptor type N)
- Ptx3 (pentraxin related gene)
- Scaper (S phase cyclin A-associated protein in the ER)
- Schip1 (schwannomin interacting protein 1)
- Sgpl1 (sphingosine phosphate lyase 1)
- Sirt1 (sirtuin 1)
- Slit2 (slit guidance ligand 2)
- Slit3 (slit guidance ligand 3)
- Sohlh2 (spermatogenesis and oogenesis specific basic helix-loop-helix 2)
- Src (src proto-oncogene, non-receptor tyrosine kinase)
- Stat5a (signal transducer and activator of transcription 5A)
- Stat5b (signal transducer and activator of transcription 5B)
- Tnfaip6 (tumor necrosis factor alpha induced protein 6)
- Zfp830 (zinc finger protein 830)

Identifier: GO:0042698
Parent terms: is a rhythmic process; is a multicellular organismal reproductive process
Child terms with annotated genes: ovulation cycle process (58); estrous cycle (16)
